Disease: Pallister-Hall syndrome
Species: Homo sapiens
Database: Rat Genome Database disease ontology annotations
Description: A syndrome that is characterized by hypothalamic hamartoma, pituitary dysfunction, central polydactyly, and visceral malformations and has material basis in autosomal dominant heterozygous mutation in the GLI3 gene on chromosome 7p14.
Identifier: DOID:9248
Synonyms: CAVE complex; Cerebroacrovisceral Early Lethality Complex; Hypothalamic Hamartoblastoma, Hypopituitarism, Imperforate Anus, and Postaxial Polydactyly; Hypothalamic Hamartoblastoma Syndrome; hypothalamic hamartoblastoma syndromes; PHS
Parent terms: is a autosomal dominant disease; is a polydactyly; is a syndrome; is a hamartoma; is a hypothalamic neoplasm; is a Multiple Abnormalities
Child terms with annotated genes: Culler-Jones syndrome (1)
Evidence codes: EXP inferred from experiment; IAGP association of genotype and phenotype; ISO sequence orthology; ISS sequence or structural similarity

Genes annotated directly (1):
- GLI3 (GLI family zinc finger 3): EXP from CTD PMID:15739154; IAGP from ClinVar; IAGP from OMIM; 13 more

Further genes annotated to more specific terms (1):
GLI2
